Gene list: PMC7070171 F8
Species: Homo sapiens
Database: Enrichr library PFOCR Pathways 2023
Study: PMC7070171
Set type: genes read from a pathway figure of a published paper
Resource: https://pfocr.wikipathways.org/

Genes (13):
ABCA1 ABCG1 ACOT1 ACOT2 ACOT3 CYP7A1 GCK PLIN2 PLIN5 PREB SLC2A4 SP1 VNN1
